Guanosine-5'-Diphosphate
Homo sapiens, Probes & Drugs

Targets (10):
- ADSS2 (adenylosuccinate synthase 2): inhibitor
- FUT5 (fucosyltransferase 5): biochemical pActivity 4.17
- FUT9 (fucosyltransferase 9): biochemical pActivity 4.17
- KCNJ8 (potassium inwardly rectifying channel subfamily J member 8): agonist
- MEF-1: inhibitor
- P2RY6 (pyrimidinergic receptor P2Y6): cellular pActivity 4.35
- RAB7A (RAB7A, member RAS oncogene family): biochemical pActivity 7.23
- RAB9A (RAB9A, member RAS oncogene family): inhibitor
- SMN1 (survival of motor neuron 1, telomeric): biochemical pActivity 4.85
- TGM2 (transglutaminase 2): inhibitor
